MAP2K2 (mitogen-activated protein kinase kinase 2)
Homo sapiens, KEA3, STRING library

Content: functional partners from STRING

Associated proteins (1620):
A1BG-AS1 A2ML1 AAGAB ABAT ABHD17A ABI1 ABL1 ABL2 ABR ACTB ACTG1 ACTL6A ACTL6B ACVR1 ACVR1B ACVR1C ACVR2A ACVR2B ACVRL1 ADA ADCK1 ADCK2 ADCY1 ADCY10 ADCY2
ADCY3 ADCY4 ADCY7 ADCY8 ADCY9 ADORA2B ADRB2 AFG2A AFG2B AGGF1 AGK AGT AGTR1 AGTRAP AIMP1 AKAP13 AKAP9 AKR1A1 AKR1B1 AKR1B10 AKR1B15 AKT1 AKT2 AKT3 ALAS1
ALAS2 ALB ALDH18A1 ALK ALKAL2 ALOX12 ALPL AMHR2 ANKK1 ANTXR1 ANTXR2 ANXA5 AP2M1 AP3B1 APBB1IP API5 APP AR ARAF AREG ARF1 ARF3 ARF4 ARF5 ARF6
ARFGAP2 ARHGAP27 ARHGAP8 ARHGEF1 ARHGEF11 ARHGEF12 ARHGEF15 ARHGEF16 ARHGEF18 ARHGEF19 ARHGEF2 ARHGEF26 ARHGEF28 ARHGEF3 ARHGEF35 ARHGEF4 ARHGEF5 ARL1 ARL10 ARL11 ARL13B ARL14 ARL15 ARL16 ARL17A
ARL17B ARL3 ARL4A ARL4C ARL4D ARL5A ARL5B ARL5C ARL6 ARL8A ARL8B ARL9 ARR3 ARRB1 ARRB2 ART3 ASPM ASPSCR1 ATAD2B ATCAY ATF2 ATF3 ATF6B ATF7 ATG7
ATM ATP5F1D ATP6V0C ATP7A ATR AURKA AURKB AURKC AXIN1 AXIN2 AXL BABAM1 BAG1 BAP1 BATF BATF2 BATF3 BCKDK BCL10 BCL2 BCL2L1 BCL2L11 BDNF BECN1 BLK
BLNK BMAL1 BMI1 BMP2 BMP4 BMPR1A BMPR1B BMPR2 BMS1 BMX BOLA2 BOLA2B BRAF BRAP BRCA1 BRCA2 BRD2 BRD3 BRD4 BRDT BSG BTK BUB1B BYSL C1QBP
CACNA1G CALM1 CALM2 CALM3 CAMK1 CAMK1D CAMK1G CAMK2A CAMK2B CAMK2D CAMK2G CAMK4 CAMKV CAPNS1 CAPS CAPS2 CAPSL CARD11 CARD19 CASK CASP1 CASP3 CASP7 CASP8 CASP9
CASQ1 CAT CBFB CCDC124 CCDC13 CCDC186 CCL11 CCL4 CCM2 CCNA2 CCNB1 CCNC CCND1 CCND2 CCND3 CCNE1 CCNY CD2 CD244 CD274 CD2BP2 CD4 CD40 CD48 CD80
CD84 CD86 CD8A CDC14A CDC14B CDC25A CDC25B CDC25C CDC34 CDC37 CDC37L1 CDC42 CDC42BPA CDC42BPB CDC42BPG CDC5L CDC7 CDH1 CDIPT CDK1 CDK10 CDK12 CDK13 CDK14 CDK15
CDK16 CDK17 CDK18 CDK2 CDK3 CDK4 CDK5 CDK6 CDK7 CDK9 CDKL1 CDKL2 CDKL4 CDKN1A CDKN1B CDKN2A CDKN3 CEBPA CEBPB CENPB CENPBD1P CFC1 CFL1 CFLAR CHEK1
CHEK2 CHP1 CHP2 CHUK CIB1 CIB4 CIC CIP2A CIT CLCN6 CLPTM1 CNKSR1 CNKSR2 COP1 COPE COPS5 CORT COTL1 CPLANE2 CRB1 CRB2 CREB1 CREB5 CREBBP CRKL
CSF2 CSK CSNK1G2 CSNK2A1 CSNK2A2 CSNK2B CTDNEP1 CTDSP2 CTDSPL CTLA4 CTNNB1 CXCL12 CXCL2 CXCL8 CYCS CYTH1 DAPK1 DAPK2 DAPK3 DAXX DBN1 DBNL DCC DCLK1 DCLK2
DCLK3 DCT DDX10 DDX24 DDX27 DDX31 DDX3X DDX41 DDX47 DDX49 DDX51 DDX52 DDX54 DDX55 DDX56 DDX59 DECR1 DHX33 DIRAS1 DIRAS2 DIRAS3 DIS3 DIS3L DIS3L2 DISC1
DLG1 DLST DMBT1 DMPK DNAJC10 DNAJC27 DNAJC6 DNM1 DNM2 DNMT3A DOHH DOK2 DOT1L DPP9 DPYSL2 DSCAM DSCR8 DSG4 DSTYK DUSP1 DUSP10 DUSP12 DUSP13B DUSP14 DUSP15
DUSP16 DUSP18 DUSP19 DUSP2 DUSP21 DUSP22 DUSP23 DUSP26 DUSP28 DUSP29 DUSP3 DUSP4 DUSP5 DUSP6 DUSP7 DUSP8 DUSP9 DVL1 E2F1 ECE1 ECE2 ECEL1 EDN1 EEF2 EFHB
EFNB1 EFTUD2 EGF EGFR EGR1 EHD1 EHMT1 EIF2A EIF2AK3 EIF3B EIF4E EIF4EBP1 EIF4EBP2 EIF4G1 EIF4G2 EIF4G3 EIF5A ELAVL1 ELK3 ELK4 ELL ELP1 EML4 EP300 EPHA1
EPHA10 EPHA2 EPHA3 EPHA4 EPHA5 EPHA6 EPHA7 EPHA8 EPHB1 EPHB2 EPHB3 EPHB4 EPHB6 EPM2A EPO EPOR EPS8 ERAS ERBB2 ERBB3 ERBB4 ERC1 ERN1 ERN2 ERP27
ERP44 ESPL1 ESR1 ESRP1 ETS1 ETS2 ETV1 ETV5 EXOSC10 F2 FADD FAM114A2 FAM131B FARSB FASLG FBN1 FBN2 FBXW5 FBXW7 FBXW9 FER FES FGA FGB FGD1
FGD2 FGD3 FGD4 FGF1 FGF10 FGF13 FGF2 FGF4 FGF6 FGF7 FGF8 FGF9 FGFR1 FGFR2 FGFR3 FGFR4 FGG FGR FHL1 FHL2 FHL3 FIBP FIS1 FKBP1A FKBP8
FLG FLT1 FLT3 FLT4 FN1 FOS FOSB FOSL1 FOSL2 FOXB1 FOXG1 FOXM1 FOXO3 FRAT1 FRAT2 FRK FRMPD2 FRS2 FTSJ3 FURIN FXR1 FYN FZR1 GAB1 GAB2
GABRR1 GAK GALK2 GAPDH GAPDHS GARS1 GART GATA1 GATA2 GATA4 GCAT GEM GFAP GHDC GIPC1 GIPC3 GLI1 GLI3 GNA11 GNA12 GNA13 GNA14 GNA15 GNAI1 GNAI2
GNAI3 GNAL GNAO1 GNAQ GNAS GNAT1 GNAT2 GNAT3 GNAZ GNB1 GNB2 GNB3 GNB4 GNB5 GNG5 GNG7 GNRH1 GOLGA1 GPAA1 GPD1 GPD1L GPN2 GPS1 GRAP GRAP2
GRAPL GRB14 GRB2 GRID2IP GRIN1 GRIN2A GRIN2B GRIN2D GRK2 GRK5 GRK6 GSK3A GSK3B GSTA4 GSTM3 GSTM4 GTF2F1 GTPBP4 GUK1 GYS1 H2BC1 H3-7 HCK HDAC2 HDLBP
HELZ2 HGF HID1 HIF1A HPGDS HRAS HSD17B8 HSF1 HSF2 HSF4 HSFX1 HSFX2 HSP90AA1 HSP90AB1 HSPA4 HSPA8 HSPA9 HSPB1 HSPB2 HUNK HUS1 IDH3A IDH3G IFNA1 IFNA13
IFNA17 IFNA2 IFNA21 IFNG IFT43 IGF1 IGF1R IKBKB IKBKE IKBKG IL10 IL17A IL17RD IL1A IL1B IL2 IL21 IL2RA IL2RB IL2RG IL3 IL4 IL6 IL6R ILK
ILKAP INS INSR INSRR IP6K1 IP6K2 IP6K3 IPMK IPO7 IQCH IQGAP1 IQGAP3 IRAK1 IRAK2 IRAK3 IRAK4 IRF7 IRS1 ITGA2B ITGA4 ITGA5 ITGA8 ITGAM ITGAV ITGB3
ITK ITPKB ITPKC ITPR1 ITSN1 ITSN2 JAG1 JAG2 JAK1 JAK2 JAK3 JDP2 JRK JRKL JUN JUNB JUP KCNJ3 KCNJ5 KDM4A KDM7A KDR KEL KIAA1549 KIF14
KIF17 KIF21B KIF25 KIFC1 KIFC2 KIFC3 KIR2DL1 KIT KLHL24 KLRD1 KMT2D KMT5B KRAS KREMEN1 KREMEN2 KRT1 KRT4 KRT5 KSR1 KSR2 KTI12 KTN1 LAMTOR2 LAMTOR3 LCK
LDB3 LEF1 LEMD3 LGALS4 LIF LIMK1 LIMK2 LINGO3 LMNA LONP1 LORICRIN LPXN LRP6 LRRC47 LRRK1 LRRK2 LSM1 LTBR LTK LY9 LYN LZTR1 MAD1L1 MAD2L1 MALRD1
MALT1 MAMDC4 MAP2K1 MAP2K3 MAP2K4 MAP2K5 MAP2K6 MAP2K7 MAP3K1 MAP3K10 MAP3K11 MAP3K12 MAP3K13 MAP3K14 MAP3K19 MAP3K2 MAP3K20 MAP3K21 MAP3K3 MAP3K4 MAP3K5 MAP3K7 MAP3K8 MAP3K9 MAPK1
MAPK10 MAPK11 MAPK12 MAPK13 MAPK14 MAPK15 MAPK3 MAPK4 MAPK6 MAPK7 MAPK8 MAPK8IP1 MAPK8IP3 MAPK9 MAPKAPK2 MAPKAPK3 MAPKAPK5 MAPKBP1 MAPT MARK1 MARK2 MARK3 MARS1 MARS2 MATK
MAX MAZ MBIP MBP MC1R MCF2 MCL1 MDK MDM2 MDM4 MED16 MEF2A MEF2B MEF2C MEF2D MELK MEPCE MERTK MET MID2 MITF MKKS MKNK1 MKNK2 MLH1
MLKL MLST8 MME MMEL1 MMP17 MMP9 MOB4 MOK MOS MOSPD2 MPP1 MPRIP MRAS MRPL2 MRPL4 MSH2 MST1R MTOR MUSK MX1 MYB MYBBP1A MYBL1 MYBL2 MYC
MYD88 MYF5 MYF6 MYH1 MYH10 MYH11 MYH13 MYH14 MYH15 MYH2 MYH3 MYH4 MYH6 MYH7 MYH7B MYH8 MYH9 MYLK2 MYLK3 MYLK4 MYO16 MYO18A MYO18B MYO9A MYO9B
MYOD1 MYOG MYT1 NAF1 NAP1L1 NAT10 NCAM1 NCF1 NCF4 NCK1 NCOR2 NCR1 NDUFB10 NEK1 NEK10 NEK11 NEK2 NEK3 NEK4 NEK6 NEK7 NEK9 NEO1 NET1 NF1
NFATC1 NFE2L2 NFKB1 NFKB2 NFKBIA NFKBIB NGEF NGF NHLH1 NHLRC1 NIM1K NME8 NME9 NMRK1 NMRK2 NOC3L NOCT NOG NOL10 NOM1 NOS1 NOS3 NOTCH1 NOTCH2 NOTCH2NLA
NOTCH3 NPM1 NPNT NR1D1 NR1H2 NR2C2 NR2F1 NR2F2 NR3C1 NRAS NRBP1 NTF3 NTF4 NTN1 NTN4 NTRK1 NTRK2 NTRK3 NUAK1 NUAK2 NUBP1 NUBP2 NUBPL NUCB1 NUDC
NUP153 NUTF2 OAZ1 OBSCN ODC1 OXSR1 P4HB PAIP1 PAK1 PAK2 PAK3 PAK4 PAPSS1 PARP1 PASK PATL1 PATL2 PBK PBRM1 PCBP1 PCBP2 PCBP3 PCBP4 PCSK9 PDCL3
PDE10A PDGFA PDGFB PDGFRA PDGFRB PDIA2 PDIA3 PDIA4 PDIA5 PDIA6 PDIK1L PDILT PDK1 PDK2 PDK3 PDK4 PDLIM1 PDLIM2 PDLIM3 PDLIM4 PDLIM5 PDLIM7 PDP1 PDP2 PDPK1
PEA15 PEBP1 PES1 PEX14 PFDN5 PFN1 PFN2 PFN4 PGS1 PHEX PHKG1 PHKG2 PHLPP1 PHLPP2 PI3 PI4KA PI4KB PIAS1 PIAS2 PIAS4 PIGG PIK3C2A PIK3C2B PIK3C3 PIK3CA
PIK3CB PIK3CD PIK3CG PIK3R1 PIK3R2 PIK3R3 PIK3R4 PIK3R5 PIK3R6 PIKFYVE PIM1 PIM2 PIM3 PIP4K2A PIP4K2B PIP4K2C PIP5K1A PIP5K1B PIP5K1C PIP5KL1 PKDCC PKMYT1 PKN1 PKN2 PKN3
PLA2G4A PLCB1 PLCB3 PLCB4 PLCG1 PLD1 PLD2 PLEK PLEKHG5 PLEKHG6 PLEKHG7 PMEL PNCK PNPLA6 POGK POGZ POLR2B POLR2C POLR2E POLRMT POTEF PP2D1 PPAN PPAT PPEF1
PPEF2 PPM1A PPM1B PPM1D PPM1E PPM1F PPM1G PPM1K PPM1L PPM1N PPP1CA PPP1CB PPP1CC PPP1R9B PPP2CA PPP2CB PPP2R1A PPP2R1B PPP2R2B PPP3CA PPP3CB PPP3CC PPP3R1 PPP3R2 PPP4C
PPP4R3A PPP5C PPP5D1P PPP6C PPTC7 PRAM1 PREX1 PREX2 PRKAA1 PRKAA2 PRKACA PRKACB PRKACG PRKAG1 PRKAG2 PRKAG3 PRKAR1A PRKCD PRKCE PRKCH PRKCI PRKCQ PRKCSH PRKCZ PRKDC
PRKX PSEN1 PSKH1 PSKH2 PSMC4 PSMC6 PSTK PTCH1 PTCH2 PTEN PTGES2 PTGS2 PTH1R PTK6 PTK7 PTPA PTPDC1 PTPN1 PTPN11 PTPN12 PTPN13 PTPN14 PTPN18 PTPN2 PTPN20
PTPN21 PTPN22 PTPN23 PTPN3 PTPN4 PTPN5 PTPN6 PTPN7 PTPN9 PTPRA PTPRB PTPRC PTPRD PTPRE PTPRF PTPRG PTPRH PTPRJ PTPRK PTPRM PTPRN PTPRN2 PTPRO PTPRQ PTPRR
PTPRS PTPRT PTPRU PTPRZ1 PXN QKI R3HDM4 RAB11A RAB11B RAB12 RAB14 RAB25 RAB2A RAB2B RAB39A RAB39B RAB40AL RAB42 RAB4A RAB4B RABL2A RABL2B RAC1 RAC2 RAC3
RACK1 RAD23A RAD54L RAE1 RAF1 RALA RALB RALGDS RALY RAP1A RAP1B RAP2A RAP2B RAP2C RAPGEF2 RAPGEF6 RARA RASA1 RASA2 RASD1 RASD2 RASGRF1 RASGRF2 RASGRP1 RASGRP2
RASGRP4 RASL10A RASL10B RASL11A RASL11B RASL12 RBFOX1 RBM28 RBM42 REL RELA RELB REM1 REM2 RERG RERGL RESP18 RET RGS12 RGS14 RHBDL3 RHEB RHEBL1 RHOA RHOB
RHOBTB1 RHOBTB2 RHOBTB3 RHOC RHOD RHOF RHOG RHOH RHOJ RHOQ RHOT1 RHOT2 RHOU RHOV RICTOR RIPK1 RIPK2 RIPK3 RIPK4 RIT1 RIT2 RNASEL RND1 RND2 RND3
RNF126 RNF168 RNF17 RNF187 RNF220 RNF8 ROCK1 ROCK2 ROR1 ROR2 ROS1 RPE RPL5 RPS6 RPS6KA1 RPS6KA2 RPS6KA3 RPS6KA4 RPS6KA5 RPS6KA6 RPS6KB1 RPS6KB2 RPTOR RRAD RRAS
RRAS2 RRM2B RRP12 RUNX2 RYK S100B SAG SASH1 SCAND1 SDAD1 SEMA3A SEMA3B SEMA3C SEMA3D SEMA3E SEMA3F SEMA3G SEMA4A SEMA4B SEMA4C SEMA4D SEMA4F SEMA4G SEMA5A SEMA5B
SEMA6A SEMA6B SEMA6C SEMA6D SEMA7A SEPTIN1 SEPTIN12 SEPTIN2 SEPTIN3 SEPTIN4 SEPTIN5 SEPTIN7 SEPTIN9 SERPINB2 SERPINB5 SETD2 SFN SGK1 SGK2 SGK3 SH2D1A SH3BP2 SHANK1 SHANK2 SHC1
SHC2 SHC3 SHH SHKBP1 SHOC2 SKP1 SLAMF1 SLAMF6 SLC10A1 SLC14A1 SLC14A2 SLC25A1 SLC25A16 SLK SMAD2 SMAD3 SMAD4 SMAD5 SMARCB1 SMG1 SMN1 SMO SMYD3 SNAPC3 SNCA
SNCG SND1 SNX11 SNX31 SOD1 SOS1 SOS2 SOX2 SPATA13 SPDYA SPEG SPON1 SPRED1 SPRED2 SPRY1 SPRY2 SPTLC1 SPTLC2 SPTLC3 SRC SRF SRMS SRP68 SRPK1 SRPK2
SRPK3 SRRM1 SRSF1 SSH1 SSH2 SSH3 STARD10 STAT1 STAT3 STAT4 STAT5A STAT5B STK10 STK11 STK16 STK17A STK17B STK24 STK25 STK26 STK32A STK32B STK32C STK33 STK38
STK38L STK39 STK40 STKLD1 STRN STRN3 STRN4 STS STUB1 STYX STYXL1 STYXL2 SUB1 SUCLG1 SUCLG2 SUFU SULT1B1 SULT1E1 SULT2B1 SUMO1 SUMO2 SUV39H1 SYK SYNGAP1 SYNPO
SYNPO2 SYNPO2L TAB1 TAF10 TAF1C TBC1D25 TBK1 TBL3 TCF7L2 TCHP TDRD1 TDRD15 TDRD5 TDRD6 TDRD7 TEAD1 TEAD2 TEAD3 TEAD4 TEC TEN1-CDK3 TENT4A TERT TESC TESK1
TESK2 TEX10 TFAP2A TGFB1I1 TGFBR1 TGFBR2 TIAM1 TIGD1 TIGD2 TIGD3 TIGD4 TIGD5 TIGD6 TIGD7 TJP1 TLN1 TLR2 TLR4 TLR7 TLR9 TMEM250 TMEM86B TMX1 TMX3 TMX4
TNF TNFRSF11B TNFRSF17 TNFRSF1A TNFSF11 TNIP2 TNNI3K TNS1 TNS2 TNS3 TNS4 TP53 TP53BP1 TPTE TPTE2 TRAF3 TRAF6 TRAF7 TRAK1 TRH TRIB1 TRIB2 TRIB3 TRIM23 TRIM24
TRIM28 TRIM63 TRIO TRRAP TSC1 TSC2 TSLP TSSK1B TSSK2 TSSK3 TSSK4 TSSK6 TUBGCP2 TUSC1 TWIST1 TXK TXN TXN2 TXNDC11 TXNDC16 TXNDC2 TXNDC5 TXNDC8 TXNDC9 TYK2
TYR TYRO3 TYROBP UBA2 UBE2G1 UBTF UBXN1 UBXN6 UCK1 UCK2 UCKL1 UHMK1 ULK3 UNC5B UNC5C UPF1 UQCRC1 USP1 USP10 UTP15 VAC14 VAV1 VCL VCP VDAC1
VDAC2 VEGFA VPS4A VPS4B VPS51 VWF WDR3 WDR31 WDR4 WDR43 WDR62 WDR83 WDTC1 WEE1 WEE2 WIF1 WNT1 WNT2 WNT7B WSCD1 WSCD2 WT1 XPO1 YARS1 YES1
YWHAB YWHAE YWHAG YWHAH YWHAQ YWHAZ ZAP70 ZBTB7A ZC3HAV1 ZDHHC13 ZDHHC17 ZFP36 ZFP36L1 ZFP36L2 ZFR2 ZHX2 ZIC1 ZNF600 ZNF607 ZYX
